Senior Loken Syndrome
Homo sapiens, Enrichr library Rare Diseases AutoRIF ARCHS4 Predictions

Set type: genes associated with a disease
Resource: https://amp.pharm.mssm.edu/geneshot/

Genes (200):
ABCA13, ADGB, AGBL2, AK7, ALDH3B1, ANKRD66, ANKUB1, APOBEC4, ARMC3, C11orf16, C11orf97, C1orf87, C2orf81, C6orf118, C7orf57, CABCOCO1, CAPS, CAPSL, CATIP, CC2D2A, CCDC146, CCDC17, CCDC190, CCDC30, CCDC33,
CCDC40, CCDC60, CCDC78, CD164L2, CDHR3, CDHR4, CEP126, CFAP100, CFAP126, CFAP144, CFAP157, CFAP206, CFAP221, CFAP263, CFAP276, CFAP43, CFAP44, CFAP45, CFAP46, CFAP52, CFAP54, CFAP57, CFAP65, CFAP69, CFAP70,
CFAP74, CFAP90, CFAP91, CHST6, CHST9, CIBAR2, CIMAP3, CIMIP1, CLIC6, CLXN, CNGA4, CR392000.1, CYP2B7P, CYP2F1, CYP4B1, DAW1, DCDC1, DCDC2B, DNAAF1, DNAH10, DNAH11, DNAH12, DNAH2, DNAH3, DNAH5,
DNAH6, DNAH7, DNAH9, DNAI1, DNAI2, DNAI7, DNAL1, DNALI1, DRC1, DRC12, DRC3, DRC7, DRC8, DRC9, DTHD1, DUOX1, DYDC2, DYNLRB2, ECT2L, EFCAB12, EFCAB6, EFHB, EFHC1, ERN2, FAM216B,
FAM227A, FAM81B, FANK1, FHAD1, FOXJ1, FRMPD2, GAS2L2, GSTO2, HOATZ, HYDIN, IFT172, IFT22, IFT38, IFT81, IL5RA, INTU, KIAA2012, KIF19, LDLRAD1, LOC102723475, LRRC10B, LRRC23, LRRC43, LRRC46, LRRC71,
LRRC74B, LRTOMT, MAP3K19, MAPK15, MDH1B, MORN3, MORN5, MS4A8, MYCBPAP, NEK10, NPHP1, NWD1, ODAD1, ODAD2, ODAD3, ODF2L, PLEKHG7, PLEKHS1, PPIL6, PRR29, RABL2A, RFX3, ROPN1L, RP11-467J12.4, RSPH1,
RSPH10B, RSPH10B2, RSPH3, RSPH4A, SANBR, SAXO2, SCGB1A1, SNTN, SPA17, SPAG16, SPAG17, SPAG6, SPAG8, SPATA17, SPATA18, SPATA6L, SPEF1, SPEF2, STK33, STOML3, STPG1, TCF23, TCTN1, TCTN2, TEKT1,
TEKT2, TEX9, TIPE1, TMEM213, TMEM231, TMEM232, TMEM67, TOGARAM2, TPPP3, TRIM73, TSPAN1, TSPAN19, TTC21A, TTC29, TTLL9, TUBA4B, UBXN10, VWA3A, VWA3B, WDR38, WFDC6, WTIP, ZBBX, ZBTB8B, ZMYND10
